negative regulation of phosphatidylcholine catabolic process
Rattus norvegicus, Gene Ontology annotations

Any process that decreases the rate, frequency or extent of phosphatidylcholine catabolism. Phosphatidylcholine catabolic processes are the chemical reactions and pathways resulting in the breakdown of phosphatidylcholines, any of a class of glycerophospholipids in which the phosphatidyl group is esterified to the hydroxyl group of choline.

Identifier: GO:0010900
Parent terms: is a regulation of phosphatidylcholine catabolic process; is a negative regulation of lipid catabolic process; is a negative regulation of phospholipid metabolic process
Regulates: negatively regulates phosphatidylcholine catabolic process
Aspect: biological process
Evidence codes: ISO sequence orthology

Genes annotated directly (1):
- Apoc1 (apolipoprotein C1): involved in, ISO
